GOMF_GLYCEROPHOSPHOLIPID_PHOSPHOLIPASE_A1_ACTIVITY
Homo sapiens, MSigDB 2026.2.Hs, GO molecular function

glycerophospholipid phospholipase A1 activity

Exact source: GO:0008970

Members (25):
- PLAAT2 (phospholipase A and acyltransferase 2)
- LPL (lipoprotein lipase)
- PLAAT5 (phospholipase A and acyltransferase 5)
- PNLIPRP3 (pancreatic lipase related protein 3)
- ABHD3 (abhydrolase domain containing 3, phospholipase)
- LIPC (lipase C, hepatic type)
- PNLIP (pancreatic lipase)
- PNLIPRP1 (pancreatic lipase related protein 1)
- PLA1A (phospholipase A1 member A)
- PLA2G15 (phospholipase A2 group XV)
- DDHD2 (DDHD domain containing 2)
- PLA2G4E (phospholipase A2 group IVE)
- PLA2G4C (phospholipase A2 group IVC)
- DDHD1 (DDHD domain containing 1)
- PNPLA8 (patatin like domain 8, phospholipase A2)
- PLAAT3 (phospholipase A and acyltransferase 3)
- ABHD16B (abhydrolase domain containing 16B)
- ASPG (asparaginase)
- PLA2G4D (phospholipase A2 group IVD)
- LIPG (lipase G, endothelial type)
- PLAAT4 (phospholipase A and acyltransferase 4)
- PLA2G4F (phospholipase A2 group IVF)
- PLA2G4B (phospholipase A2 group IVB)
- PLAAT1 (phospholipase A and acyltransferase 1)
- PNLIPRP2 (pancreatic lipase related protein 2 (gene/pseudogene))
